Phenotype: increased chromatin silencing at subtelomere
Species: Schizosaccharomyces pombe
Database: PomBase single-locus phenotype annotations
Description: A cellular process phenotype observed in the vegetative growth phase of the life cycle in which chromatin silencing at subtelomeric regions is increased.
Identifier: FYPO:0004542
Synonyms: increased chromatin silencing at subtelomere during vegetative growth
Parent terms: is a abnormal chromatin silencing at subtelomere; is a increased gene silencing; is a increased chromatin silencing

Genes whose perturbation gives this phenotype (10):
- atf1 (Atf-CREB family transcription factor Atf1): atf1delta (deletion, reporter gene assay) PMID:15292231
- cti6 (Rpd3L histone deacetylase complex PHD finger subunit Cti6): cti6delta (deletion, reporter gene assay) PMID:40520116
- dep1 (Rpd3L histone deacetylase complex subunit, Sds3-like family protein Dep1): dep1delta (deletion, reporter gene assay) PMID:40520116
- hos2 (class 1 histone deacetylase Hos2): hos2delta (deletion, cell growth assay) PMID:9628926
- hrp1 (CENP-A chaperone, CHD family Hrp1): hrp1delta (deletion, reporter gene assay) PMID:15908586
- leo1 (RNA polymerase II-associated Paf1 complex protein Leo1): leo1delta (deletion, reporter gene assay) PMID:29214404; leo1delta (deletion, quantitative PCR) PMID:34731638
- mst2 (histone acetyltransferase Mst2): mst2delta (deletion, quantitative PCR) PMID:34731638
- paf1 (RNA polymerase II-associated Paf1 complex protein): paf1delta (deletion, quantitative PCR) PMID:34731638
- png2 (chromatin modification family protein Png2): png2delta (deletion, reporter gene assay) PMID:40520116
- rpt4 (proteasome regulatory subunit Rpt4): rpt4-1 (amino_acid_mutation, Not assayed or wild type, reporter gene assay) PMID:29214404
